Organism: Schizosaccharomyces pombe
Source: PomBase single-locus phenotype annotations

Genes whose perturbation gives this phenotype (7):
- nda3 (beta-1 tubulin): nda3-KM311 (amino_acid_mutation, Not assayed or wild type, microscopy) PMID:21856157
- yta4 (ATPase Msp1): yta4(EQ) (amino_acid_mutation, Overexpression, microscopy) PMID:37590302
- mmb1: mmb1delta (deletion, microscopy) PMID:21856157; mmb1delta (deletion, microscopy) PMID:36633091
- msp1 (dynamin family GTPase Msp1): msp1+ (wild_type, Overexpression, microscopy) PMID:10547374; msp1+ (wild_type, Overexpression, microscopy) PMID:15710398
- nuc2 (anaphase-promoting complex TPR lobe subcomplex subunit Apc3): nuc2-663 (amino_acid_mutation, Not assayed or wild type, microscopy) PMID:3283148
- alp11 (tubulin-specific chaperone cofactor B): alp11-924 (partial_amino_acid_deletion, Not assayed or wild type, microscopy) PMID:10473641
- emr1 (ermes regulator Emr1): emr1delta (deletion, microscopy) PMID:33483504

Further genes annotated to more specific terms (5):
- atb2 (tubulin alpha 2)
- mmd1 (deoxyhypusine hydroxylase)
- oca3 (TPR repeat-containing protein Oca3)
- pka1 (cAMP-dependent protein kinase catalytic subunit Pka1)
- yta12 (m-AAA protease Yta12)

Phenotype: mitochondrial aggregation
An abnormal intracellular mitochondrion distribution phenotype observed in the vegetative growth phase of the life cycle in which mitochondria cluster together more than normal with a cluster distal to one or both sides of the nucleus.
Identifier: FYPO:0000895
Synonyms: aggregated mitochondria; mitochondrial aggregation during vegetative growth
Parent terms: is a abnormal mitochondrial morphology; is a abnormal intracellular mitochondrion distribution
Child terms with annotated genes: asymmetric mitochondrial aggregation (4); mitochondrial aggregation during cellular response to reactive oxygen species (1); symmetric mitochondrial aggregation (4)
